Set: SLC52A2
Species: Homo sapiens
Database: Harmonizome dataset Pathway Commons Protein-Protein Interactions
Description: solute carrier family 52 (riboflavin transporter), member 2. This gene encodes a membrane protein which belongs to the riboflavin transporter family. In humans, riboflavin must be obtained by intestinal absorption because it cannot be synthesized by the body. The water-soluble vitamin riboflavin is processed to the coenzymes flavin mononucleotide (FMN) and flavin adenine dinucleotide (FAD) which then act as intermediaries in many cellular metabolic reactions. Paralogous members of the riboflavin transporter gene family are located on chromosomes 17 and 20. Unlike other members of this family, this gene has higher expression in brain tissue than small intestine. Alternative splicing of this gene results in multiple transcript variants encoding the same protein. Mutations in this gene have been associated with Brown-Vialetto-Van Laere syndrome 2 - an autosomal recessive progressive neurologic disorder characterized by deafness, bulbar dysfunction, and axial and limb hypotonia. [provided by RefSeq, Jul 2012] (NCBI Entrez Gene Database, 79581)
Link: http://www.ncbi.nlm.nih.gov/gene/79581
Set type: interacting protein
Association: protein-protein associations from low-throughput or high-throughput protein-protein interaction data
Measurement: association by data aggregation

Genes (2):
ADRB2, UBC
